autosomal dominant tubulointerstitial kidney disease 5
Xenopus laevis, Alliance of Genome Resources disease annotations

An autosomal dominant tubulointerstitial kidney disease characterized by the onset of progressive chronic renal disease in the first decades of life that has material basis in heterozygous mutation in the SEC61A1 gene on chromosome 3q21.

Identifier: DOID:0061120
Synonyms: ADTKD5; familial juvenile hyperuricemic nephropathy 4; HNFJ4; HYPERURICEMIC NEPHROPATHY, FAMILIAL JUVENILE TYPE 4
Parent terms: is a autosomal dominant tubulointerstitial kidney disease
Evidence codes: IEA electronic annotation

Associated genes (2):
- sec61a1.L (Sec61 translocon alpha 1 subunit L homeolog): implicated via orthology, IEA based on SEC61A1 (Hsa)
- sec61a1.S (Sec61 translocon alpha 1 subunit S homeolog): implicated via orthology, IEA based on SEC61A1 (Hsa)
